# reproductive system (part 1 of 3)

Organism: Mus musculus
Source: Alliance of Genome Resources curated wild-type expression
Aspect: anatomical structure
Further genes annotated only to more specific terms: 7334

Genes expressed here (1509):
- Bub1 (BUB1, mitotic checkpoint serine/threonine kinase): (TS22, RNA in situ) PMID:14681479
- Cd38: (TS22, RNA in situ) PMID:14681479
- Ube2k: (TS22, RNA in situ) PMID:14681479
- Dusp16: (TS22, RNA in situ) PMID:14681479
- Degs1 (delta 4-desaturase, sphingolipid 1): (TS22, RNA in situ) PMID:14681479
- Pgk1: (TS22, RNA in situ) PMID:14681479
- Atp6v1a: (TS22, RNA in situ) PMID:14681479
- Atp5f1b: (TS22, RNA in situ) PMID:14681479
- Dnmt3b: (TS27, RNA in situ); (TS25, RNA in situ); 6 more
- Ywhaq: (TS20, RNA in situ)
- Neurod6: (TS22, RNA in situ) PMID:14681479
- Dcn: (TS22, RNA in situ) PMID:14681479
- Prim2: (TS22, RNA in situ) PMID:14681479
- Wnt4: (TS19, RNA in situ) PMID:18364260; (TS25, RNA in situ); 2 more
- Slc9a8: (TS22, RNA in situ) PMID:14681479
- Epha3: (TS22, RNA in situ) PMID:14681479
- Cmas: (TS22, RNA in situ) PMID:14681479
- Paxbp1: (TS22, RNA in situ) PMID:14681479
- Il10rb: (TS22, RNA in situ) PMID:14681479
- Tac1: (TS22, RNA in situ) PMID:14681479
- Coxfa4l2: (TS22, RNA in situ) PMID:14681479
- Cnot1: (TS22, RNA in situ) PMID:14681479
- Pold1: (TS22, RNA in situ) PMID:14681479
- Extl3 (exostosin-like glycosyltransferase 3): (TS22, RNA in situ) PMID:14681479
- Cyp39a1: (TS22, RNA in situ) PMID:14681479
- Kdm1a: (TS23, RNA in situ); (TS28, RNA in situ); 5 more
- Llgl1: (TS22, RNA in situ) PMID:14681479
- Lhx9: (TS22, RNA in situ) PMID:14681479
- Adk (adenosine kinase): (TS22, RNA in situ) PMID:14681479
- Mtap: (TS22, RNA in situ) PMID:14681479
- Notch2: (TS23, RNA in situ) PMID:21267068
- Smarca5: (TS21, RNA in situ)
- Nrip1: (TS22, RNA in situ) PMID:14681479
- Adh5: (TS22, RNA in situ) PMID:14681479
- Slc25a3: (TS22, RNA in situ) PMID:14681479
- Pla2g4a: (TS22, RNA in situ) PMID:14681479
- Dnmt1 (DNA methyltransferase 1): (TS22, RNA in situ) PMID:14681479; (TS22, RNA in situ); 6 more
- Stk26 (serine/threonine kinase 26): (TS22, RNA in situ) PMID:14681479
- Pcdhg: (TS22, RNA in situ) PMID:14681479
- Smoc2: (TS20, RNA in situ) PMID:17989364; (TS21, RNA in situ)
- Runx1t1: (TS22, RNA in situ) PMID:14681479
- Hsf2bp: (TS22, RNA in situ) PMID:14681479
- Slc16a1: (TS22, RNA in situ) PMID:14681479
- Ttyh1: (TS22, RNA in situ) PMID:14681479
- Csrp1: (TS22, RNA in situ) PMID:14681479
- Rnf187: (TS25, RNA in situ)
- Glis3: (TS22, RNA in situ) PMID:14500813
- Tenm2: (TS22, RNA in situ) PMID:14681479
- Cyp4f13: (TS22, RNA in situ) PMID:14681479
- Ndufa6 (NADH:ubiquinone oxidoreductase subunit A6): (TS22, RNA in situ) PMID:14681479
- Atp6v1g1: (TS22, RNA in situ) PMID:14681479
- Hoxd10: (TS22, RNA in situ) PMID:14681479
- Ephb6: (TS22, RNA in situ) PMID:14681479
- Wdr77: (TS25, RNA in situ)
- Foxf1: (TS25, RNA in situ)
- Vps26c: (TS22, RNA in situ) PMID:14681479
- Ifngr2: (TS22, RNA in situ) PMID:14681479
- Slc6a8 (solute carrier family 6 (neurotransmitter transporter, creatine), member 8): (TS22, RNA in situ) PMID:14681479
- Vsnl1: (TS21, RNA in situ) PMID:22138150; (TS21, immunohistochemistry) PMID:22138150
- Nuf2: (TS22, RNA in situ) PMID:14681479
- Pde1a: (TS22, RNA in situ) PMID:14681479
- Slc20a1: (TS22, RNA in situ) PMID:14681479
- Ap2b1: (TS22, RNA in situ) PMID:14681479
- Uqcrc1: (TS22, RNA in situ) PMID:14681479
- Slc38a10: (TS22, RNA in situ) PMID:14681479
- Ptprd: (TS22, RNA in situ) PMID:14681479
- Entpd6: (TS22, RNA in situ) PMID:14681479
- Smad5: (TS20, RNA in situ) PMID:9076683
- Adh4: (TS22, RNA in situ) PMID:14681479
- Myb: (TS22, RNA in situ) PMID:14681479
- Pisd: (TS22, RNA in situ) PMID:14681479
- Pfkfb2: (TS22, RNA in situ) PMID:14681479
- Pkm (pyruvate kinase, muscle): (TS22, RNA in situ) PMID:14681479
- Esr1: (TS22, RNA in situ) PMID:14681479
- Ube3b: (TS22, RNA in situ) PMID:14681479
- Dmrtc1c1: (TS22, RNA in situ); (TS23, RNA in situ); 2 more
- Whrn (whirlin): (TS22, RNA in situ) PMID:16434480
- Aldh1a1: (TS22, RNA in situ) PMID:14681479
- Hes3: (TS22, RNA in situ) PMID:14681479
- Smpx (small muscle protein, X-linked): (TS22, RNA in situ) PMID:14681479
- Tbk1: (TS22, RNA in situ) PMID:14681479
- Lhx4: (TS22, RNA in situ) PMID:14681479; (TS23, RNA in situ)
- Bmpr1a: (TS22, RNA in situ) PMID:14681479
- Gsc: (TS22, RNA in situ) PMID:14681479
- Lcat: (TS22, RNA in situ) PMID:14681479
- Abcc5: (TS22, RNA in situ) PMID:14681479
- Nos1: (TS22, RNA in situ) PMID:14681479
- Ak2: (TS22, RNA in situ) PMID:14681479
- Plxna3: (TS22, RNA in situ) PMID:14681479
- Plcb1: (TS22, RNA in situ) PMID:14681479
- Ahcy: (TS22, RNA in situ) PMID:14681479
- Guk1: (TS22, RNA in situ) PMID:14681479
- Atrx (ATRX, chromatin remodeler): (TS22, RNA in situ) PMID:14681479
- Isl1: (TS22, RNA in situ) PMID:14681479
- Smpd3: (TS22, RNA in situ) PMID:14681479
- M1ap: (TS23, RNA in situ); (TS22, RNA in situ); 1 more
- Ncf1: (TS22, RNA in situ) PMID:14681479
- Slc32a1: (TS22, RNA in situ) PMID:14681479
- Cdk5 (cyclin dependent kinase 5): (TS22, RNA in situ) PMID:14681479
- Gdi2: (TS22, RNA in situ) PMID:14681479
- Got1: (TS22, RNA in situ) PMID:14681479
- Alx3: (TS22, RNA in situ) PMID:14681479
- Psat1: (TS22, RNA in situ) PMID:14681479
- Etfdh: (TS22, RNA in situ) PMID:14681479
- Pik3r3: (TS22, RNA in situ) PMID:14681479
- Ltbp1: (TS28, RNA in situ)
- Rnaset2a: (TS22, RNA in situ) PMID:14681479
- Tfb2m: (TS23, RNA in situ) PMID:21267068
- Dlat: (TS22, RNA in situ) PMID:14681479
- Cops2 (COP9 signalosome subunit 2): (TS22, RNA in situ) PMID:14681479
- Otx2: (TS22, RNA in situ) PMID:14681479
- Atp8a1: (TS22, RNA in situ) PMID:14681479
- Kdm1b: (TS22, RNA in situ) PMID:14681479
- Dnajc16: (TS22, RNA in situ) PMID:14681479
- Acot3: (TS22, RNA in situ) PMID:14681479
- Aatf: (TS22, RNA in situ) PMID:14681479
- Ndrg2: (TS22, RNA in situ) PMID:14681479; (TS23, RNA in situ)
- Dpysl4: (TS22, RNA in situ) PMID:14681479
- Krt15: (TS21, RNA in situ)
- Bdp1 (B double prime 1, subunit of RNA polymerase III transcription initiation factor IIIB): (TS22, RNA in situ) PMID:14681479
- Ide: (TS22, RNA in situ) PMID:14681479
- Nkain4 (Na+/K+ transporting ATPase interacting 4): (TS22, RNA in situ) PMID:14681479
- Wnk1 (WNK lysine deficient protein kinase 1): (TS22, RNA in situ) PMID:14681479
- Ptges: (TS22, RNA in situ) PMID:14681479
- Gata3 (GATA binding protein 3): (TS22, RNA in situ) PMID:14681479
- Gstz1: (TS22, RNA in situ) PMID:14681479
- Ugt1a6b: (TS22, RNA in situ) PMID:14681479
- Adcy3: (TS22, RNA in situ) PMID:14681479
- Smc2: (TS22, RNA in situ) PMID:14681479
- Me1: (TS22, RNA in situ) PMID:14681479
- Mapk13: (TS23, RNA in situ) PMID:21267068
- Fgf5: (TS22, RNA in situ) PMID:14681479
- Cdc14a: (TS22, RNA in situ) PMID:14681479
- Srebf1: (TS22, RNA in situ) PMID:14681479
- Acadvl: (TS22, RNA in situ) PMID:14681479
- Uqcrc2: (TS22, RNA in situ) PMID:14681479
- Fads2: (TS22, RNA in situ) PMID:14681479
- Pld3: (TS22, RNA in situ) PMID:14681479
- Mrps17: (TS23, RNA in situ)
- Sh3bgr: (TS22, RNA in situ) PMID:14681479
- Son: (TS22, RNA in situ) PMID:14681479
- Stmn3: (TS22, RNA in situ) PMID:14681479
- Drd2: (TS22, RNA in situ) PMID:14681479
- Asb4: (TS22, RNA in situ) PMID:14681479
- Otp: (TS22, RNA in situ) PMID:14681479
- Ppm1f: (TS23, RNA in situ) PMID:21267068
- Cdh19: (TS22, RNA in situ) PMID:14681479
- Ghitm: (TS22, RNA in situ) PMID:14681479
- Sertad4b: (TS22, RNA in situ) PMID:14681479
- Hmox1: (TS22, RNA in situ) PMID:14681479
- Polr2h: (TS22, RNA in situ) PMID:14681479
- Polr2g: (TS22, RNA in situ) PMID:14681479
- Zfp788: (TS22, RNA in situ) PMID:14681479
- Cox6a1: (TS22, RNA in situ) PMID:14681479
- Cdk4: (TS22, RNA in situ) PMID:14681479
- Syncrip (synaptotagmin binding, cytoplasmic RNA interacting protein): (TS22, RNA in situ) PMID:14681479
- Rtn4: (TS23, RNA in situ)
- Syt6: (TS22, RNA in situ) PMID:14681479
- Hoxb8: (TS23, RNA in situ)
- Slc15a2: (TS22, RNA in situ) PMID:14681479
- Sat1 (spermidine/spermine N1-acetyl transferase 1): (TS22, RNA in situ) PMID:14681479
- Txnip: (TS22, RNA in situ) PMID:14681479
- Ndufs2: (TS22, RNA in situ) PMID:14681479
- Srpk1: (TS22, RNA in situ) PMID:14681479
- Itga4: (TS25, RNA in situ); (TS22, RNA in situ) PMID:14681479
- Acta2: (TS25, RNA in situ)
- Nipbl: (TS22, RNA in situ) PMID:14681479
- Dkk3: (TS22, RNA in situ) PMID:14681479
- Atp6v1e1: (TS22, RNA in situ) PMID:14681479
- Plcd3 (phospholipase C, delta 3): (TS22, RNA in situ) PMID:14681479
- Nudc: (TS22, RNA in situ) PMID:14681479
- Actg2: (TS25, RNA in situ)
- Dars2: (TS22, RNA in situ) PMID:14681479
- Rcan1: (TS22, RNA in situ) PMID:14681479
- Zbtb20: (TS22, RNA in situ) PMID:14681479
- Arhgap11a: (TS22, RNA in situ) PMID:14681479
- Ntrk3: (TS22, RNA in situ) PMID:14681479
- Smc3: (TS22, RNA in situ) PMID:14681479
- Rhox9: (TS22, RNase protection) PMID:10864470; (TS21, RNase protection) PMID:10864470; 2 more
- Gabpa (GA repeat binding protein, alpha): (TS22, RNA in situ) PMID:14681479
- Arid5b: (TS21, RNA in situ) PMID:11404092
- Mtcl3: (TS22, RNA in situ) PMID:14681479
- Slc12a9: (TS22, RNA in situ) PMID:14681479
- Fgfr3: (TS22, RNA in situ) PMID:14681479
- Etv4: (TS21, RNA in situ)
- Atp2b3: (TS22, RNA in situ) PMID:14681479
- Sim2: (TS22, RNA in situ) PMID:14681479
- Krt20: (TS25, RNA in situ)
- Wnt7b: (TS28, RNA in situ)
- Pnrc1: (TS22, RNA in situ) PMID:14681479
- Papss1: (TS22, RNA in situ) PMID:14681479
- Wnt3a (WNT family member 3A): (TS25, RNA in situ)
- Bco1: (TS22, RNA in situ) PMID:14681479
- Gnpat: (TS22, RNA in situ) PMID:14681479
- Sbk1: (TS22, RNA in situ) PMID:14681479
- Tsnax: (TS23, RNA in situ) PMID:21267068
- Gcnt1: (TS22, RNA in situ) PMID:14681479
- Cdca5: (TS22, RNA in situ) PMID:14681479
- Pde6d: (TS22, RNA in situ) PMID:14681479
- Cnih3: (TS22, RNA in situ) PMID:14681479
- Cldn8: (TS22, RNA in situ) PMID:14681479
- Etv6: (TS22, RNA in situ) PMID:14681479
- Ankrd22 (ankyrin repeat domain 22): (TS23, RNA in situ)
- Sucla2: (TS22, RNA in situ) PMID:14681479
- Yars1: (TS22, RNA in situ) PMID:14681479
- Tspan12: (TS23, RNA in situ)
- Dusp22: (TS22, RNA in situ) PMID:14681479
- Calb2: (TS22, RNA in situ) PMID:14681479
- Ca12: (TS22, RNA in situ) PMID:14681479
- Cd44: (TS27, RNA in situ); (TS25, RNA in situ)
- App: (TS22, RNA in situ) PMID:14681479
- Parva: (TS22, RNA in situ) PMID:14681479
- Homer1: (TS22, RNA in situ) PMID:14681479
- Dkk2: (TS22, RNA in situ) PMID:14681479
- Baz2a: (TS25, RNA in situ)
- Med14: (TS22, RNA in situ) PMID:14681479
- Zfp516: (TS22, RNA in situ) PMID:14681479
- Aspa: (TS22, RNA in situ) PMID:14681479
- Thrsp: (TS22, RNA in situ) PMID:14681479
- Pip4k2a: (TS22, RNA in situ) PMID:14681479
- Ttc3 (tetratricopeptide repeat domain 3): (TS22, RNA in situ) PMID:14681479
- Mafb: (TS22, RNA in situ) PMID:14681479
- Fth1: (TS22, RNA in situ) PMID:14681479
- Slc13a1 (solute carrier family 13 (sodium/sulfate symporters), member 1): (TS22, RNA in situ) PMID:14681479
- Pcyox1: (TS22, RNA in situ) PMID:14681479
- Pdgfra: (TS22, RNA in situ) PMID:14681479
- Tcf7l2 (transcription factor 7 like 2, T cell specific, HMG box): (TS22, RNA in situ) PMID:14681479
- Cep83: (TS21, RNA in situ)
- Wnt11: (TS22, RNA in situ) PMID:14681479; (TS25, RNA in situ)
- Frat2 (frequently rearranged in advanced T cell lymphomas 2): (TS22, RNA in situ) PMID:14681479
- Scaf4: (TS22, RNA in situ) PMID:14681479
- Tyms: (TS22, RNA in situ) PMID:14681479
- Hlf: (TS22, RNA in situ) PMID:14681479
- Nfix: (TS22, RNA in situ) PMID:14681479
- Srgap3: (TS22, RNA in situ) PMID:14681479
- Pold4: (TS22, RNA in situ) PMID:14681479
- Gpx1: (TS22, RNA in situ) PMID:14681479
- Slc14a1: (TS23, RNA in situ)
- Fgf7: (TS22, RNA in situ) PMID:14681479
- Ca15 (carbonic anhydrase 15): (TS22, RNA in situ) PMID:14681479
- Pitx1: (TS22, RNA in situ) PMID:14681479
- Grhpr: (TS22, RNA in situ) PMID:14681479
- Abcb10: (TS21, RNA in situ) PMID:10835348
- Esco2: (TS22, RNA in situ) PMID:14681479
- Pla2g3: (TS22, RNA in situ) PMID:14681479
- Wnt5a (WNT family member 5A): (TS25, RNA in situ); (TS19, RNA in situ) PMID:18364260; 1 more
- Pla2g5: (TS22, RNA in situ) PMID:14681479
- Crat: (TS22, RNA in situ) PMID:14681479
- Manba: (TS22, RNA in situ) PMID:14681479
- Upk3a: (TS25, RNA in situ)
- Frzb: (TS25, RNA in situ); (TS22, RNA in situ) PMID:14681479
- Grhl3: (TS23, RNA in situ) PMID:16831572; (TS23, RNA in situ) PMID:14608380; 2 more
- Eno3: (TS22, RNA in situ) PMID:14681479
- Taf1d: (TS22, RNA in situ) PMID:14681479
- Calb1: (TS22, RNA in situ) PMID:14681479
- Galk2: (TS22, RNA in situ) PMID:14681479
- Dpysl3: (TS22, RNA in situ) PMID:14681479
- Csnk2a1: (TS22, RNA in situ) PMID:14681479; (TS23, RNA in situ) PMID:8184654; 1 more
- Wapl: (TS22, RNA in situ) PMID:14681479
- Wnt1: (TS25, RNA in situ)
- Coxfa4: (TS22, RNA in situ) PMID:14681479
- Irx1: (TS22, RNA in situ) PMID:14681479
- Tm7sf3 (transmembrane 7 superfamily member 3): (TS22, RNA in situ) PMID:14681479
- Il11ra1: (TS23, RNA in situ) PMID:21267068
- Birc5: (TS22, RNA in situ) PMID:14681479
- Dlst: (TS22, RNA in situ) PMID:14681479
- Pou3f3: (TS22, RNA in situ) PMID:14681479
- Lig1: (TS22, RNA in situ) PMID:14681479
- Hprt1 (hypoxanthine phosphoribosyltransferase 1): (TS22, RNA in situ) PMID:14681479
- E4f1: (TS22, RNA in situ) PMID:14681479
- Ctnnb1: (TS22, RNA in situ) PMID:14681479
- Adcy7: (TS22, RNA in situ) PMID:14681479
- Pde9a: (TS22, RNA in situ) PMID:14681479
- Maob: (TS22, RNA in situ) PMID:14681479
- Atp1a2: (TS22, RNA in situ) PMID:14681479
- Polr2b: (TS22, RNA in situ) PMID:14681479
- D16Ertd472e: (TS22, RNA in situ) PMID:14681479
- Tacr1: (TS22, RNA in situ) PMID:14681479
- Stk25: (TS22, RNA in situ) PMID:14681479
- Ephb1: (TS23, RNA in situ)
- Atp5pb: (TS22, RNA in situ) PMID:14681479
- Pisrt1: (TS19, RNA in situ) PMID:16137905
- Anp32a (acidic nuclear phosphoprotein 32 family member A): (TS22, RNA in situ) PMID:14681479
- Cask: (TS22, RNA in situ) PMID:14681479
- Cry2: (TS22, RNA in situ) PMID:14681479
- Unc45a: (TS23, RNA in situ) PMID:21267068
- Cdk14: (TS22, RNA in situ) PMID:14681479
- Lamc1: (TS22, RNA in situ) PMID:14681479
- Rdh13: (TS22, RNA in situ) PMID:14681479
- Wnt10b: (TS22, RNA in situ) PMID:14681479; (TS28, RNA in situ); 3 more
- Zfp24 (zinc finger protein 24): (TS24, RNA in situ) PMID:18096443; (TS21, RNA in situ) PMID:18096443; 1 more
- Dlk1: (TS22, RNA in situ) PMID:14681479
- Wnt9b: (TS25, RNA in situ); (TS19, RNA in situ) PMID:18364260; 1 more
- Ndufs4: (TS22, RNA in situ) PMID:14681479
- Btf3: (TS22, RNA in situ) PMID:14681479
- Ror1 (receptor tyrosine kinase-like orphan receptor 1): (TS22, RNA in situ) PMID:14681479; (TS25, RNA in situ)
- Atp5f1d: (TS22, RNA in situ) PMID:14681479
- Art1: (TS22, RNA in situ) PMID:14681479
- Glce: (TS22, RNA in situ) PMID:14681479
- Prr36: (TS23, RNA in situ)
- Nr2f2: (TS22, RNA in situ) PMID:14681479; (TS19, RNA in situ) PMID:7947324
- Drg1: (TS22, RNA in situ) PMID:14681479
- Mdh2: (TS22, RNA in situ) PMID:14681479
- Gmds: (TS22, RNA in situ) PMID:14681479
- Cpe: (TS22, RNA in situ) PMID:14681479
- Tsc22d1 (TSC22 domain family, member 1): (TS22, RNA in situ) PMID:14681479
- Hmgn1: (TS22, RNA in situ) PMID:14681479
- Cdkn2c: (TS22, RNA in situ) PMID:14681479
- Tcf4: (TS22, RNA in situ) PMID:14681479
- Gtf3c2: (TS22, RNA in situ) PMID:14681479
- Polr3f: (TS22, RNA in situ) PMID:14681479
- Nkx3-2: (TS22, RNA in situ) PMID:14681479
- Aco2: (TS22, RNA in situ) PMID:14681479
- Cnn3: (TS23, RNA in situ) PMID:21267068
- Esrrg: (TS25, RNA in situ)
- Neo1: (TS23, RNA in situ) PMID:9441666; (TS22, RNA in situ) PMID:14681479; 1 more
- Camk2g (calcium/calmodulin-dependent protein kinase II gamma): (TS22, RNA in situ) PMID:14681479
- E2f4: (TS22, RNA in situ) PMID:14681479
- Dll1: (TS22, RNA in situ) PMID:14681479
- Ngfr: (TS22, RNA in situ) PMID:14681479
- Kif4: (TS22, RNA in situ) PMID:14681479
- Rxrg: (TS22, RNA in situ) PMID:14681479
- Impa1: (TS22, RNA in situ) PMID:14681479
- Aprt: (TS22, RNA in situ) PMID:14681479
- Sdha: (TS22, RNA in situ) PMID:14681479
- Fgfr4 (fibroblast growth factor receptor 4): (TS22, RNA in situ) PMID:14681479
- Dusp10: (TS22, RNA in situ) PMID:14681479
- Pnpo (pyridoxine 5'-phosphate oxidase): (TS22, RNA in situ) PMID:14681479
- Wnt5b: (TS25, RNA in situ); (TS28, RNA in situ); 1 more
- Vars1: (TS22, RNA in situ) PMID:14681479
- Tdrp: (TS21, RNA in situ); (TS20, RNA in situ); 1 more
- Actc1: (TS22, RNA in situ) PMID:14681479
- Srd5a1: (TS22, RNA in situ) PMID:14681479
- Aldh3b2: (TS22, RNA in situ) PMID:14681479
- Fgf9 (fibroblast growth factor 9): (TS25, RNA in situ); (TS22, RNA in situ) PMID:14681479
- Scel: (TS23, RNA in situ)
- Ogdh: (TS22, RNA in situ) PMID:14681479
- Map3k2: (TS22, RNA in situ) PMID:14681479
- Syne2: (TS22, RNA in situ) PMID:14681479
- Apbb1: (TS22, RNA in situ) PMID:14681479
- C1galt1: (TS22, RNA in situ) PMID:14681479
- Minpp1: (TS22, RNA in situ) PMID:14681479
- Prkar1b (protein kinase, cAMP dependent regulatory, type I beta): (TS22, RNA in situ) PMID:14681479
- Sem1: (TS22, RNA in situ) PMID:14681479
- Iars2: (TS22, RNA in situ) PMID:14681479
- Nf2: (TS22, RNA in situ) PMID:14681479
- Snhg8: (TS22, RNA in situ) PMID:14681479
- Hgf: (TS22, RNA in situ) PMID:14681479
- Glul: (TS22, RNA in situ) PMID:14681479
- Gstp1: (TS22, RNA in situ) PMID:14681479
- Ets1: (TS22, RNA in situ) PMID:14681479; (TS25, RNA in situ)
- Dld: (TS22, RNA in situ) PMID:14681479
- Cpt1a: (TS22, RNA in situ) PMID:14681479
- Cd24a: (TS28, RNA in situ); (TS25, RNA in situ)
- Pds5b: (TS22, RNA in situ) PMID:14681479
- Plcd1: (TS22, RNA in situ) PMID:14681479
- Pds5a: (TS22, RNA in situ) PMID:14681479
- Suox: (TS22, RNA in situ) PMID:14681479
- Nos3: (TS22, RNA in situ) PMID:14681479
- Rnf128: (TS22, RNA in situ) PMID:14681479
- Fgf2: (TS22, RNA in situ) PMID:14681479
- Pitx2 (paired-like homeodomain transcription factor 2): (TS22, RNA in situ) PMID:14681479
- Zbtb18 (zinc finger and BTB domain containing 18): (TS22, RNA in situ) PMID:14681479
- Negr1: (TS22, RNA in situ) PMID:14681479
- Elk1: (TS22, RNA in situ) PMID:14681479
- Inpp4b: (TS22, RNA in situ) PMID:14681479
- Ccn3: (TS22, RNA in situ) PMID:14681479
- Prkcz: (TS22, RNA in situ) PMID:14681479
- Rnaset2b (ribonuclease T2B): (TS22, RNA in situ) PMID:14681479
- Gli3: (TS22, RNA in situ) PMID:14681479
- Cux1: (TS22, RNA in situ) PMID:14681479
- Galnt18 (polypeptide N-acetylgalactosaminyltransferase 18): (TS22, RNA in situ) PMID:14681479
- Ndufa10: (TS22, RNA in situ) PMID:14681479
- Dnajb9: (TS22, RNA in situ) PMID:14681479
- Uck2: (TS22, RNA in situ) PMID:14681479
- Nedd4: (TS23, RNA in situ) PMID:21267068
- Slc3a1: (TS22, RNA in situ) PMID:14681479
- Tesk2: (TS22, RNA in situ) PMID:14681479
- Fuca1: (TS22, RNA in situ) PMID:14681479
- Pelo: (TS25, RNA in situ)
- Sox5: (TS22, RNA in situ) PMID:14681479
- Srd5a2: (TS22, RNA in situ) PMID:14681479; (TS25, RNA in situ); 1 more
- Hars1: (TS22, RNA in situ) PMID:14681479
- Dlx3: (TS22, RNA in situ) PMID:14681479
- Scd1: (TS22, RNA in situ) PMID:14681479
- Svop: (TS22, RNA in situ) PMID:14681479
- Col1a2: (TS23, RNA in situ) PMID:21267068
- Galk1: (TS22, RNA in situ) PMID:14681479
- Ascl1: (TS22, RNA in situ) PMID:14681479
- Gapdh: (TS22, RNA in situ) PMID:14681479
- Cbr3: (TS22, RNA in situ) PMID:14681479
- Ocln: (TS22, RNA in situ) PMID:14681479
- Comt (catechol-O-methyltransferase): (TS22, RNA in situ) PMID:14681479
- Ifnar1: (TS22, RNA in situ) PMID:14681479
- Eno1: (TS22, RNA in situ) PMID:14681479; (TS20, RNA in situ)
- Smarca4: (TS22, RNA in situ) PMID:14681479
- Gfap: (TS22, RNA in situ) PMID:14681479
- Sik1: (TS22, RNA in situ) PMID:14681479
- Fhl1: (TS22, RNA in situ) PMID:14681479
- G6pc3: (TS22, RNA in situ) PMID:14681479
- Anpep: (TS22, RNA in situ) PMID:14681479
- Mfng: (TS22, RNA in situ) PMID:14681479
- Ftcd: (TS22, RNA in situ) PMID:14681479
- Plxnb2 (plexin B2): (TS22, RNA in situ) PMID:14681479
- Hap1: (TS22, RNA in situ) PMID:14681479
- Sox2: (TS22, RNA in situ) PMID:14681479
- Prrx2: (TS22, RNA in situ) PMID:14681479
- Sema5a: (TS22, RNA in situ) PMID:14681479
- Slc25a31 (solute carrier family 25 (mitochondrial carrier; adenine nucleotide translocator), member 31): (TS22, RNA in situ) PMID:14681479
- Gart: (TS22, RNA in situ) PMID:14681479
- Ntm: (TS22, RNA in situ) PMID:14681479
- Zeb2: (TS25, RNA in situ); (TS22, RNA in situ) PMID:14681479
- Adgre1: (TS25, RNA in situ)
- Abcg1: (TS22, RNA in situ) PMID:14681479
- Ddx3x: (TS22, RNA in situ) PMID:14681479
- Arf3: (TS22, RNA in situ) PMID:14681479
- Dhrs3: (TS22, RNA in situ) PMID:14681479
- Bckdhb: (TS22, RNA in situ) PMID:14681479
- Trp53bp2 (transformation related protein 53 binding protein 2): (TS22, RNA in situ) PMID:14681479
- Vars2: (TS22, RNA in situ) PMID:14681479
- Prdx2 (peroxiredoxin 2): (TS22, RNA in situ) PMID:14681479
- Chdh: (TS22, RNA in situ) PMID:14681479
- Rhox5: (TS22, RNA in situ) PMID:14681479
- Six6: (TS23, RNA in situ)
- H2bc4: (TS22, RNA in situ) PMID:14681479
- Hcrt: (TS22, RNA in situ) PMID:14681479
- Slc10a3: (TS22, RNA in situ) PMID:14681479
- Cdh10: (TS22, RNA in situ) PMID:14681479
- Erh: (TS22, RNA in situ) PMID:14681479
- Uqcrh: (TS22, RNA in situ) PMID:14681479
- Ebf3: (TS25, RNA in situ)
- Mvk: (TS22, RNA in situ) PMID:14681479
- Ptprm: (TS22, RNA in situ) PMID:14681479; (TS23, RNA in situ) PMID:21267068
- Rrm2: (TS22, RNA in situ) PMID:14681479
- Kif15: (TS22, RNA in situ) PMID:14681479
- Nrcam: (TS22, RNA in situ) PMID:14681479
- Foxa2: (TS22, RNA in situ) PMID:14681479
- Impdh2 (inosine monophosphate dehydrogenase 2): (TS22, RNA in situ) PMID:14681479
- Bnip3l: (TS22, RNA in situ) PMID:14681479
- Hipk2: (TS22, RNA in situ) PMID:14681479
- Mtmr7: (TS22, RNA in situ) PMID:14681479
- Adcy1: (TS22, RNA in situ) PMID:14681479
- Satb1: (TS22, RNA in situ) PMID:14681479; (TS23, RNA in situ)
- Idh3a: (TS22, RNA in situ) PMID:14681479
- Pou3f1: (TS22, RNA in situ) PMID:14681479
- Cdk1: (TS22, RNA in situ) PMID:14681479
- Cox4i1: (TS22, RNA in situ) PMID:14681479
- Pde3a: (TS22, RNA in situ) PMID:14681479
- Gmpr2: (TS22, RNA in situ) PMID:14681479
- Syt1: (TS22, RNA in situ) PMID:14681479
- Ntf3: (TS22, RNA in situ) PMID:14681479
- Pak1: (TS22, RNA in situ) PMID:14681479
- Gmps (guanine monophosphate synthetase): (TS22, RNA in situ) PMID:14681479
- Cdh6: (TS22, RNA in situ) PMID:14681479
- Pmm1: (TS22, RNA in situ) PMID:14681479
- Slc26a7: (TS22, RNA in situ) PMID:14681479
- Tdrkh: (TS21, RNA in situ)
- Ephb2: (TS22, RNA in situ) PMID:14681479
- Tmpo: (TS22, RNA in situ) PMID:14681479
- Kremen1: (TS25, RNA in situ)
- Yars2: (TS22, RNA in situ) PMID:14681479
- Snai2: (TS25, RNA in situ)
- Ptpru: (TS22, RNA in situ) PMID:14681479
- Mccc1: (TS22, RNA in situ) PMID:14681479
- Zfp503: (TS22, RNA in situ) PMID:14681479
- Lmo1 (LIM domain only 1): (TS22, RNA in situ) PMID:14681479
- Hoxa9: (TS20, RT-PCR) PMID:15161102; (TS22, RNA in situ) PMID:14681479; 3 more
- Lrrc34: (TS19, RNA in situ); (TS21, RNA in situ); 3 more
- Cdh5: (TS22, RNA in situ) PMID:14681479
- Pex14: (TS22, RNA in situ) PMID:14681479
- Zfpm1: (TS22, RNA in situ) PMID:14681479
- Ndn: (TS22, RNA in situ) PMID:14681479
- Tk1: (TS22, RNA in situ) PMID:14681479
- Ass1 (argininosuccinate synthetase 1): (TS22, RNA in situ) PMID:14681479
- Cxcl12: (TS22, RNA in situ) PMID:14681479
- Egf: (TS20, RT-PCR) PMID:8593821
- Rhox6: (TS21, RNase protection) PMID:10864470; (TS22, RNase protection) PMID:10864470; 2 more
- Mbd2: (TS26, RNA in situ); (TS24, RNA in situ); 3 more
- Kitl (kit ligand): (TS22, RNA in situ) PMID:14681479
- Foxd3: (TS22, RNA in situ) PMID:14681479
- Calcb: (TS22, RNA in situ) PMID:14681479
- Elk3 (ETS transcription factor ELK3): (TS22, RNA in situ) PMID:14681479
- Prc1: (TS22, RNA in situ) PMID:14681479
- Tgtp2: (TS22, RNA in situ) PMID:14681479
- Shh: (TS22, RNA in situ) PMID:14681479
- Dcc: (TS24, RNA in situ) PMID:9441666; (TS23, RNA in situ) PMID:9441666; 1 more
- Efna1: (TS21, RNA in situ); (TS22, RNA in situ) PMID:14681479
- Ogt: (TS22, RNA in situ) PMID:14681479
- Pklr: (TS22, RNA in situ) PMID:14681479
- Gch1: (TS22, RNA in situ) PMID:14681479
- Cbx5: (TS22, RNA in situ) PMID:14681479
- Pou5f1: (TS20, RNA in situ)
- Pfkfb4: (TS22, RNA in situ) PMID:14681479
- Kif11: (TS22, RNA in situ) PMID:14681479
- St6galnac5: (TS22, RNA in situ) PMID:14681479

Identifier: EMAPA:17381
Parent terms: is a organ system; part of genitourinary system
Child terms with annotated genes: mesonephros (908); gonad primordium (185); genital tubercle (1602); gonad (7758); female reproductive system (5994); male reproductive system (7014); paramesonephric duct (300); genital swelling (74); developing vasculature of reproductive system (68); coelomic epithelium of reproductive system (92); reproductive system mesenchyme (538); reproductive system epithelium (505); reproductive system gland (1258); reproductive organ (1); external genitalia (662)
